Gene set: UP in MDS
Species: Homo sapiens
Database: Enrichr library Enrichr Users Contributed Lists 2020
Set type: gene lists contributed by users
Resource: https://maayanlab.cloud/Enrichr

Genes (165):
ADGRE1, ADGRG5, ANGPTL6, ARHGAP20, ARL2BP, ARL6IP5, ASB7, B3GNT2, BEX1, BEX2, C1QA, CCDC102A, CCDC3, CCL15, CCL23, CCNG1, CD244, CD274, CD99L2, CGRRF1, CILP2, CLP1, CMPK2, COL4A5, COL5A3,
COMMD6, CST7, CTSG, CXCL11, CYB5D1, DEFA5, DEXI, DHH, DHX32, DOK4, DOLK, DRAP1, DUSP14, EEF1A1, EEF1A1P5, EEF1B2, EEF1G, EFNA1, FAM187A, FAM32A, FAM81B, FCGR3A, FCGR3B, FEM1B, FUNDC1,
GDE1, GNG12, GOLGA7, HBE1, HBG1, HBG2, HOXA1, HOXB5, IFIH1, IFITM1, IFITM2, IFITM3, IFNB1, IL12A, ISG15, ISY1, ISY1-RAB43, ITM2A, ITM2B, KBTBD4, KCNH4, KIAA1217, LY6E, LYSMD2, MDFI,
NKG7, NPM2, NRBF2, NUP210L, OST4, OVCA2, PDRG1, PET117, PRG2, PTGDR2, PYURF, R3HCC1, RNASE2, RNASE3, RPL10A, RPL11, RPL12, RPL13, RPL13A, RPL17, RPL19, RPL21, RPL26, RPL26L1, RPL27,
RPL3, RPL30, RPL31, RPL32, RPL34, RPL35A, RPL36, RPL37, RPL37A, RPL37AP8, RPL39, RPL7, RPL9, RPLP0, RPLP0P6, RPS10, RPS12, RPS14, RPS15A, RPS17, RPS18, RPS19, RPS20, RPS21, RPS23,
RPS25, RPS27, RPS27A, RPS28, RPS29, RPS3, RPS3A, RPS4X, RPS5, RPS6, RPS7, RPS8, RPSA, RPSA2, RTP4, SFRP5, SLC61A1, SLC6A19, SMN1, SMN2, SNHG6, SRGN, ST3GAL4, STAP1, TBCC,
THAP11, TM4SF1, TNFSF10, TOMM20, TOPORS, TPT1, TPT1P8, TRIM21, UBA52, WT1, YRDC, ZNF436, ZNF597, ZNF622, ZNF689
